# r6 part of magnocellular medial vestibular nucleus

Organism: Mus musculus (genes given as human orthologs)
Source: Harmonizome dataset Allen Brain Atlas Adult Mouse Brain Tissue Gene Expression Profiles
Set type: tissue
Association: gene-tissue associations by differential expression of gene across tissues
Measurement: gene expression by in situ hybridization

High expression (532):
SCGB3A1, ASB14, TCAIM, FAIM2, C1QBP, GAS2L1, CYP7A1, IGSF23, METTL15, ACAD9, PLEKHN1, GIMAP1-GIMAP5, OR8D4, RECQL4, GGA3, XIRP1, ZNF319, RABGAP1, SLC7A7, RPL17, JAK3, KLF1, UBE2R2, AZGP1, ANKRD27,
DDX52, RIC3, RINL, PLA2G4A, TBC1D15, ZNHIT1, SUSD1, LDAH, ZNF326, BBS2, ZNF654, FKBP2, MAP2K7, MIX23, OGDHL, DNAJC27, CSGALNACT2, GPATCH11, KCND1, MS4A5, ANKRD28, CCDC174, USPL1, TMEM252, SCAPER,
SELENOO, IDH3B, TLR8, SSBP3, SLC10A6, RGS9BP, TRMU, SLC35B3, KLRD1, SMG8, FDX1, SDR39U1, GATA1, IVD, TRIM7, MIA2, IFIT2, NDUFAF7, LOC100505478, PRKAR2A, TBX15, SLC25A40, ATG3, HAGHL, ING1,
LIN52, STAB2, ITPKB, RAB3A, DIS3L, LLGL1, MAP3K4, IFNLR1, DDX59, OSGIN2, ZNF704, NDUFB8, PSMC1, SYMPK, KLHL29, DMXL1, GTF3C6, KDM5D, KLHDC9, FOXO4, THOC7, TMEM253, ENPP4, GAN, KYAT3,
CEP164, TRIM72, ADAMTSL4, SALL4, GPR143, SOX21, ERCC5, TYMS, MUL1, APOO, DMBX1, FANCA, TTC39B, SLC4A8, GPBP1L1, ABCA13, AIMP1, IPMK, MSGN1, SRP68, TET2, STAM, PCDHB1, KCNK6, SUCNR1,
AARD, FBXO11, CLN8, GSTM3, STARD9, ESD, NKRF, FYTTD1, MRPS9, PDE12, PRKDC, NCCRP1, MRPS7, DYNLT5, BCL2L14, MRM1, SNRPN, GLRX3, LAMTOR2, GALNT12, DMGDH, EXOSC1, NDUFB10, KRT222, MMEL1,
ATF4, BCL6B, HYAL2, COG6, SCARF2, NUDT5, ARHGEF37, PID1, MAP1LC3B, YPEL4, PSMF1, TMEM61, ARMCX6, APOL2, DDX1, DESI2, TMEM39A, KRT73, MSH3, SMU1, PM20D1, SNN, PRDM11, BICD1, PLBD2,
UCP3, OTC, GLS2, PSTK, EBAG9, CCDC43, SHC4, MDH1, PDE7A, KCNJ1, TMPRSS12, TMEM208, TYW2, PSMC2, PARG, LRRC71, CIAPIN1, KCNJ11, FBXL15, VEGFD, VSIG10, TC2N, OSBPL7, LRRCC1, SAE1,
CORO6, BPIFC, RNASEH1, EIF3H, DDX10, ATG14, KLHDC7A, SLIRP, SEC23IP, IGHMBP2, NSRP1, R3HDML, TRIM37, USP20, SH2D3C, LEMD3, UHMK1, GPX2, MRE11, ANGPT4, RNF208, GANC, AVL9, PAX8, KIFC3,
COPG2, LIPE, PAIP1, ATG2A, PTCD2, CA5A, FASTKD3, C16orf86, LIPT2, DIPK1A, PLEKHH2, HMGXB3, NCKIPSD, ZBTB49, URB2, BEND6, PRR18, GORASP2, KLHL12, NPHP3, CHRNA1, FSIP2, ANKRD13D, USP8, RXFP4,
ANKRD34B, RTRAF, RIDA, SLC25A39, C4orf50, BLOC1S5, TMCO5A, QRSL1, PBDC1, AGAP1, GJA3, SLC25A25, PRLHR, NKIRAS1, RNF212, FAM135A, TGM6, UQCR10, TTC9C, LMNTD2, PPP1CB, CAND1, PRKAA1, ERAL1, RND2,
PHOX2A, KPNB1, ODR4, DNAJA2, GADD45GIP1, SH2D1B, TPP2, YPEL1, SVOPL, PTH, ERCC8, TNNI3K, TRMT10C, BOD1L1, PCSK7, FANCM, PHKG2, SLC22A23, MAGED1, GLB1L3, TRAP1, CCT2, MOB2, ISCA2, FUT9,
ALDH5A1, TOR2A, MECR, TGFBR3, BEND3, GMPR, BOLA1, TTC38, TLR5, LRPPRC, S1PR4, BICD2, AUH, OAT, SLC60A2, MARK1, CUL9, MRPS10, EPHB2, AGO1, UFSP2, LY75, ACBD3, SCRIB, BRS3,
RPL28, STX12, MAVS, PIGQ, AEN, AQP11, PIGB, UNC5A, PGP, ZNF398, SOX11, PRMT9, C11orf24, MRPL34, TYMP, SCN1A, ZFP3, PLEKHS1, TRMT1L, YJU2B, GSPT1, CCT4, TTN, WASHC3, PYROXD2,
CFAP97, ARID3A, SLC25A3, MISO1, MRM3, PYROXD1, DGLUCY, LRBA, PSMC3, EIF3K, TUBB1, ZNF169, PRSS36, TIMM9, SF3A3, EFCAB11, RNF220, NDUFB5, EXOC6B, NIPA1, MKNK2, DRG1, TICRR, CRPPA, PKD2L1,
KAT5, SCX, TRPV6, TMTC3, XKR6, GATC, KCNA3, SORL1, TMEM250, DMAC2, DDX47, CLCN6, ECM1, NEK9, DCAF8, SPAG4, MRPL37, HMX1, RP1, EIF2A, LRRC3C, PCYT1B, PPIP5K2, AP1G1, DDX11,
FST, FUCA2, MPC1, PPHLN1, KIF26B, PRPF18, CLEC6A, MRS2, MARCHF10, MRPL20, LSP1, RANBP10, RND1, EVPL, XIAP, NKPD1, LIN54, ST3GAL1, RASSF4, RANBP3, PTRHD1, STRA13, NPRL3, PIK3CB, RD3,
DHX37, SYNCRIP, GLRA4, SGCB, FOXR1, NDUFAB1, MVB12B, PAX2, DEXI, AMPD2, GUCY1A2, GAS6, SRP19, OR10J5, FNDC5, HS6ST1, MCF2, PLAAT5, ZNRF4, NDUFA3, RASSF5, KIAA0753, SS18L2, ZNF804B, SNUPN,
GTPBP3, EEF1E1, ALG1, SIK3, E4F1, IFNG, KIF5A, WDR70, RPP14, TONSL, ZBTB7A, UBE2M, EIF3J, POFUT2, UMODL1, CS, NUDCD1, HAS3, ARHGAP15, DNMT3B, ODF1, SLC30A9, SPATA33, ZNF707, UBE2N,
COXFA4, HELQ, KLHDC10, PTGR2, TTBK2, SUCLA2, COG7, DCUN1D4, TCIRG1, RHOV, SEPTIN2, PGS1, NICN1, CHMP3, WDR73, CATSPER2, ZNF800, SLC10A3, WARS1, PDZD7, SFMBT1, SLBP, TSTD1, LRRC14, EEA1,
IARS2, PIP5KL1, CNNM2, PNPO, KCNH2, APLP1, BDP1, NFE2L1, TMEM69, DYNLT3, SHARPIN, MRPL4, MTERF3, TEDC1, TRAPPC8, MMRN2, KPLCE, ARMCX5, ZFP1, DUSP28, YRDC, TMEM184C, DDX21, CFDP1, COQ6,
SLC16A1, NT5C3A, FHDC1, SALL1, SYT3, COLEC10, SCFD1

Low expression (333):
LYPLAL1, INPP1, MISP, XPO1, RGS1, RAD51AP1, HOXC12, CD300E, ARG1, NXPH3, FOXH1, SERPINA1, LRRC18, SNX24, NOX4, GIN1, LSM6, OR52I2, LIPG, P3H3, PLAC1, XRCC2, AMBN, SPINDOC, CBX2,
MGAT1, NEMP1, PDE6A, LSM11, CCNG1, FGD6, NFU1, PDZD11, PELI1, KRI1, SHTN1, GNMT, UCMA, E2F1, SYPL2, SH3BP2, MCM3, GATA2, TMEM144, TOMM6, LECT2, ETV4, POLR3H, SQOR, GFPT2,
LHX2, FAT4, CYRIA, NOP16, MLF2, RFC3, CUL2, EHD2, PLA2G10, RBP4, RAD54B, ARHGAP1, EEPD1, NECAP2, TNRC18, POLE2, RAB5C, LRRC40, RNF144B, ESM1, LAP3, ITM2B, PIP5K1B, ACO1, FGG,
ENOX1, LYSMD3, SYT1, MTMR9, RNASE4, B3GNT3, MID1IP1, NUPR1, CYP7B1, REEP3, PLXNC1, MYLIP, SMC4, MTERF4, SERPINA10, METTL22, TSPAN10, ZSCAN20, CARM1, TMEM95, POLR1G, FERMT1, DAPK2, USF1, PLOD2,
LSM2, PRSS23, CTNND1, TMEM168, ZMAT5, ELMO2, TTC8, BHLHA15, MTG2, ANO9, METAP2, SNX11, OR4K2, CDK7, FBP2, THAP1, CLDN8, SMC5, SLC16A13, NECTIN2, RPL11, SSR3, VMA22, CCSAP, UHRF1,
LLGL2, ZC3H10, DSG1, SSX2IP, DNASE1L3, CXCR1, ZNF22, SLC1A2, NCAPH, MCOLN2, TGFB1I1, AQP3, RASL11A, SELL, NUP107, CINP, EBP, RARS2, BDKRB1, GPR26, ADAM29, PIP5K1A, RNPC3, SLC6A6, ZSWIM1,
SPTLC3, LHX6, VSIR, TLCD4, KDM3A, TBC1D10A, EXOC3L4, PIERCE2, CLDN18, GDF6, DGKG, SGCE, TOM1, WDR64, TENM4, KRT8, LMO2, ALG3, C19orf25, MTPN, THAP2, PLB1, MED29, CDCA3, MUC13,
ZHX2, MANSC4, TMOD1, FRMPD2, HP, DCDC2, IGFBP1, CAV3, MAP7D3, CCN4, POU2F1, CYYR1, CUL7, DYNLT4, SLC3A1, RASSF9, B3GALNT1, CRY2, ZPR1, MYOM3, LYRM9, USP24, WIPF2, TRIM47, GBP7,
NRAP, CYP26A1, MBL2, TSPAN14, DCAF12L2, UNK, E2F2, HSD17B4, TOR4A, LRRC25, PLEKHA4, MATN4, LYRM2, OR4D6, SLC7A11, SERPINI2, PNPLA1, EIF4EBP2, CMIP, RFLNB, STAT5B, LLPH, REEP2, WDR5, TRDN,
GPR132, ASPN, SKA2, SSTR4, HERC1, OR11L1, PLA2G3, SLC25A38, ETV5, VASH1, MOV10, EFHD1, SPP2, OR13D1, LRRK2, SLC17A4, ILK, RPE, GCK, CORO1A, PAN3, CEMIP, ZDHHC6, TOP2A, CSTF3,
SYTL4, PLA2G15, TXNDC11, TAFA3, MAJIN, IFT57, FLI1, SLC17A9, FBLIM1, SDS, APOBEC3B, CYP20A1, RASSF1, LIF, VMAC, DCTN2, ATP6V0A4, RYR1, WIPF1, RAD51D, SNRNP70, BHLHA9, ANAPC16, SLC68A1, SDCCAG8,
LZTS3, NUP88, PLEKHG5, SLC46A3, PODNL1, SELENOK, OCIAD2, EGR1, ACADVL, POLR2D, NFIX, ALAS1, ARSI, MAGEH1, CNFN, INTS8, UGT1A3, GLDC, TM4SF4, RSPO2, NR3C1, LYG1, FOS, AIRIM, PPP1R9B,
STK32B, AGXT, CSNK2A1, CDCA5, CTDSPL, AUP1, DUOXA1, MFAP2, CIMIP5, TMEM174, MYH13, FGD2, GRHL1, PGM2L1, CXCL12, RFX3, MACROH2A1, EIF3M, DPF1, SESN2, CXCL17, KAT2A, POU4F3, NCKAP5, KPTN,
ARX, GET4, APPBP2, ZIC2, LPCAT3, RPAP2, PITX2, TNFRSF13C
